fluoride export across plasma membrane
Escherichia coli K-12, Gene Ontology annotations

The directed movement of fluoride ions from inside of a cell, across the plasma membrane and into the extracellular region.

Identifier: GO:0140116
Parent terms: is a export across plasma membrane; is a fluoride transmembrane transport
Aspect: biological process
Evidence codes: IBA biological aspect of ancestor

Genes annotated directly (1):
- crcB (F(-) channel): involved in, IBA
